Organism: Homo sapiens
Source: Harmonizome dataset COMPARTMENTS Text-mining Protein Localization Evidence Scores
Set type: cellular component
Association: protein-cellular component associations from automated text-mining of biomedical literature
Measurement: association by text-mining

Genes (103):
ACR, SPAM1, CD46, ACRV1, MSH6, SPACA1, ADM, CYP51A1, ZPBP, ZP3, ZP2, TMEM190, CALCRL, SPACA4, IZUMO1, ZAN, RAMP2, MTBP, CD55, PSMD8, HYAL4, TEKT3, ZPBP2, C4BPA, ZNF77,
STX1B, TEX101, SPINK2, GALNT3, CPLX2, RAB3A, C4B, GRK4, TEKT1, CD59, VAPA, INPP5J, RAMP1, PLA2G1B, RNF19A, PLCB1, ADCY2, SYT6, VEZT, ARSA, PSMC3, PSMA1, CALM2, CALM3, CALM1,
KRT84, SNAP23, EXT2, CREB3L4, GNAZ, ABCB9, PHB2, ALB, PLA2G5, ANXA11, USP5, CSN1S1, HSPA9, UCHL3, CBR1, RAMP3, TRIP11, VAMP3, DNAJB6, SELENBP1, PLCZ1, GOPC, BLOC1S2, FTL, FTH1,
AKAP12, GRIK4, DCSTAMP, PAEP, SERPINA5, DNAH8, MGAT4C, DSE, EXT1, CPLX1, NPTXR, PLAUR, ATP11A, P4HTM, PRIMA1, UBA1, CD9, ESPN, IFT122, KLK1, PGR, HSPA1B, NT5E, GRIK1, CLINT1,
AZU1, CKB, VDAC2

Set: acrosomal membrane
The membrane that surrounds the acrosomal lumen. The acrosome is a special type of lysosome in the head of a spermatozoon that contains acid hydrolases and is concerned with the breakdown of the outer membrane of the ovum during fertilization. (Gene Ontology, GO_0002080)
